OVOL1 (ovo like transcriptional repressor 1)
Homo sapiens, ChEA3 tissue library, retina

Content: genes co-expressed with the factor in samples of this tissue

Co-expressed genes (300):
LGALS7B, LY6D, AL031664.1, SAA1, SPRR2E, SPRR3, CRNN, KRT14, CRCT1, SPRR1A, SPRR1B, KRT6A, KRT6C, TRBJ1-4, SPRR2A, IGHV3-65, DEFB4A, DEFB4B, OR4A12P, KRT6B, IGHV3OR16-8, TMEM114, S100A9, CTC-518B2.8, CALML5,
LGSN, SPRR2D, DSG3, KRT16, MT1CP, GNA15, SERPINB3, MMP3, CRYBB1, RP11-597M17.2, CRYGD, RP11-96J19.1, BFSP2, AC007742.3, ELOCP26, CSF3, GPR15LG, RP11-483E23.5, CSTA, GJA8, S100A14, TRAV8-4, CRYBB3, HCAR3, CH17-212P11.5,
KRTDAP, CRYBA4, BFSP1, CRYGS, RNASEH2CP1, POU5F1P7, GJA3, CRYBB2, MIP, KRT17, PI3, CRYBA2, CAMP, LENEP, CHI3L1, BOLA3P2, CRYGB, TRAV20, PRYP4, CRYBA1, OR4A16, LAD1, AL365273.1, EHF, FGFBP1,
CLDN17, UGT1A3, YWHAEP7, RP11-123G9.1, LIM2, LYVE1, KRT24, OR7C1, CRYGA, ALOX15B, SAA2, TMPRSS11D, RARRES1, COL17A1, MT1A, IGHV1-45, KRT5, TGM1, KIAA0040, SIGLEC7, HSD11B1, ST14, RSPO4, IGHV4-55, SPATA20P1,
APOD, HCAR2, KRT16P4, S100A2, LYPD3, CCL21, AC087499.9, CHI3L2, MMP10, RP11-511B23.4, MARCO, RP11-552J9.1, RP11-147B8.3, CLCA2, SOX1, TMEM100, GJB2, ESRP1, DEFB1, LGALS7, CNFN, IVL, AEBP1, UPK1B, ZNF886P,
MUC21, AQP7P5, AQP5, UPK3BL1, SIGLEC12, CBLC, ZNF750, MPZL2, FOXE3, IL1RN, TACSTD2, RPS23P8, FABP5P7, SPRR2G, SCEL, XKRYP3, TNS4, EVPL, APOBEC3A, RP11-244E17.1, IRF4, PLA2G2A, VN1R64P, AGR2, ITGB6,
DMRTA2, MYOC, MRC1, SPRR2B, YWHAEP3, KRT12, HGD, USP9YP25, AQP3, CTD-2515C13.1, ADH7, IGHV1-58, RP11-123J14.1, KLK5, CERS3, C6orf15, CALML3, F13A1, SPINK5, NAMPT, IL20RA, CEACAM5, CD163, EDN3, SCARA5,
SULT2B1, SERPING1, CH507-152C13.3, ETNPPL, WNT1, RP11-597M17.3, SLURP1, TMIE, ANGPTL7, IL18RAP, RAB28P3, S100A8, C1orf116, CLDN8, ADRA2A, GJB5, GALNT3, DUOXA1, USP9YP2, RBBP8NL, MS4A4A, TMPRSS4, KRT23, RP11-380D15.2, C4B_2,
SDR16C5, TP63, IRF6, PTK6, GJB6, FAT2, MAFB, BICDL2, HCG22, RP11-715L17.1, SLC6A14, CEACAM6, ADORA2BP1, IFITM1, LMX1B, PRX, LCTL, MFSD6L, IL20RB, IGHV1-3, DSP, AQP7P3, FAM8A5P, CCKAR, SIGLEC1,
KLK6, BOC, CLCA4, CFAP144P2, RP11-740N7.3, VIT, KERA, FAM20A, KRT1, XDH, VENTXP5, PERP, GPR87, CRISPLD2, AC233755.2, SLC25A18P1, ABCA12, TGFB3, SLPI, PPL, TRIM29, CEACAM4, RASSF5, NOD2, RP11-846F4.11,
VGLL1, SERPINB1, DSC3, CD209, SCNN1A, CH17-262H11.1, DSG1, KRT3, VCAM1, IGLV3-25, SAA4, IGKV2-30, ZNF970P, EMP1, PLAAT2, KLF9, C1QB, XXBAC-BPG118E17.10, CPB1, CEBPD, MUC22, CXCL17, RP1-164L12.1, ADGRF4, PCK1,
SAT1, RP11-433C9.3, CRYAB, PLVAP, B3GNT3, FABP5, ETS2, CYP4F32P, KLF5, GRHL3, PTGS2, FAM3D, KRT13, IGHV1-46, IGLV8-61, SLC26A2, MMP27, COMP, RHOU, CPAMD8, ABCA8, CEMIP, IFITM3, MLANA, KLK8
